Organism: Mus musculus
Source: miEAA, GO Annotations indirect mature

microRNAs (21):
- mmu-miR-466b-3p
- mmu-miR-136-5p
- mmu-miR-466p-3p
- mmu-miR-467g
- mmu-miR-362-3p
- mmu-miR-329-3p
- mmu-miR-1b-5p
- mmu-miR-466c-3p
- mmu-miR-466i-3p
- mmu-miR-466d-3p
- mmu-miR-124-3p
- mmu-miR-15a-5p
- mmu-miR-466n-3p
- mmu-miR-466a-3p
- mmu-miR-466m-3p
- mmu-miR-466f-3p
- mmu-miR-541-5p
- mmu-miR-24-3p
- mmu-miR-466o-3p
- mmu-miR-466e-3p
- mmu-miR-297b-3p

microRNA set: sensory perception of sweet taste (GO:0050916)
